NAD(P)H oxidase H2O2-forming activity
Homo sapiens, Gene Ontology annotations

Catalysis of the reaction: NAD(P)H + H+ + O2 = NAD(P)+ + H2O2.

Identifier: GO:0016174
Parent terms: is a oxidoreductase activity, acting on NAD(P)H, oxygen as acceptor
Aspect: molecular function
Evidence codes: EXP inferred from experiment; IBA biological aspect of ancestor; IDA direct assay; IEA electronic annotation; IMP mutant phenotype; NAS non-traceable author statement; TAS traceable author statement

Genes annotated directly (13):
- AIFM1 (apoptosis inducing factor mitochondria associated 1): enables, TAS PMID:18309324; IDA PMID:27178839; IBA
- CYB5R4 (cytochrome b5 reductase 4): enables, IDA PMID:10611283
- CYBB (cytochrome b-245 beta chain): enables, IBA
- DUOX1 (dual oxidase 1): enables, NAS PMID:10806195; EXP PMID:15972824; TAS; IEA; 1 more
- DUOX2 (dual oxidase 2): enables, IDA PMID:15972824; IMP PMID:21565790; IEA; IBA
- FMO5 (flavin containing dimethylaniline monoxygenase 5): enables, EXP PMID:26771671; IEA
- KMO (kynurenine 3-monooxygenase): enables, IDA PMID:23575632; IDA PMID:29429898
- MICAL1 (microtubule associated monooxygenase, calponin and LIM domain containing 1): enables, IDA PMID:21864500; IDA PMID:26845023; EXP PMID:29343822; IEA
- MICAL2 (microtubule associated monooxygenase, calponin and LIM domain containing 2): enables, IEA
- NOX1 (NADPH oxidase 1): enables, IBA
- NOX3 (NADPH oxidase 3): enables, IBA
- NOX4 (NADPH oxidase 4): enables, TAS PMID:10869423; IDA PMID:14966267; IDA PMID:15356101; IDA PMID:15927447; 5 more
- PYROXD1 (pyridine nucleotide-disulphide oxidoreductase domain 1): enables, IDA PMID:33930333; EXP PMID:40069351; IEA

Shown not to apply (1):
- CYB5R4 : enables, IDA PMID:15131110

Complexes and other annotated entities (2):
- DUOX1-DUOXA1 dual oxidase complex: enables, IDA PMID:33420071
- DUOX2-DUOXA2 dual oxidase complex: enables, IDA PMID:25761904
